Neurodevelopmental Disorder with Growth Retardation, Dysmorphic Facies, and Corpus Callosum Abnormalities
Homo sapiens, Rat Genome Database disease ontology annotations

An autosomal recessive neurodevelopmental disorder characterized by growth retardation, dysmorphic facies, and corpus callosum abnormalities, apparent from infancy. Caused by homozygous mutation in the FRA10AC1 gene on chromosome 10q23.

Identifier: DOID:9000628
Synonyms: NEDGFC
Parent terms: is a Facies; is a Neurodevelopmental Disorders; is a Growth Disorders
Evidence codes: IAGP association of genotype and phenotype

Genes annotated directly (1):
- FRA10AC1 (FRA10A associated CGG repeat 1): IAGP from ClinVar; IAGP from OMIM; IAGP from ClinVar PMID:25741868
